# IBMDx study

Organism: Homo sapiens
Source: PanelApp Australia gene panels (green: diagnostic grade; amber: borderline; red: low evidence)

Genes on the panel (101):
- ABCB7 (ATP binding cassette subfamily B member 7): green, (unknown; Anemia, sideroblastic, with ataxia, MIM# 301310)
- ACKR1 (atypical chemokine receptor 1 (Duffy blood group)): amber, (both monoallelic and biallelic; [Blood group, Duffy system]	110700; Duffy null susceptibility allele)
- ACTN1 (actinin alpha 1): green, (unknown; ACTN1 related thrombocytopenia)
- ADA2 (adenosine deaminase 2): green, (both monoallelic and biallelic; Vasculitis, autoinflammation, immunodeficiency, and haematologic defects syndrome, MIM# 615688) PMID:24552284 PMID:24552285
- ADH5 (alcohol dehydrogenase 5 (class III), chi polypeptide): green, (unknown; AMED syndrome, digenic, MIM# 619151; short stature)
- AK2 (adenylate kinase 2): green, (unknown; MONDO:0009973; Reticular dysgenesis, MIM# 267500)
- ALAS2 (5'-aminolevulinate synthase 2): green, (unknown; Anemia, sideroblastic, 1, MIM# 300751)
- ANKRD26 (ankyrin repeat domain 26): green, (unknown; Thrombocytopaenia 2, MIM# 188000)
- CDAN1 (codanin 1): green, (unknown; Dyserythropoietic anemia, congenital, type Ia, 224120)
- CDC42 (cell division cycle 42): green, (unknown; Takenouchi-Kosaki syndrome with thrombocytopenia)
- CDIN1 (CDAN1 interacting nuclease 1): green, (unknown; Dyserythropoietic anemia, congenital, type Ib, MIM# 615631)
- CSF3R (colony stimulating factor 3 receptor): green, (unknown; Neutropaenia, severe congenital, 7, autosomal recessive, MIM# 617014)
- CTC1 (CST telomere replication complex component 1): green, (unknown; Cerebroretinal microangiopathy with calcifications and cysts, MIM# 612199)
- CXCR4 (C-X-C motif chemokine receptor 4): green, (monoallelic; WHIM syndrome, MIM# 193670) PMID:12692554 PMID:15536153
- CYCS (cytochrome c, somatic): green, (unknown; Autosomal dominant thrombocytopenia 4)
- DDX41 (DEAD-box helicase 41): green, (monoallelic; {Myeloproliferative/lymphoproliferative neoplasms, familial (multiple types), susceptibility to} MIM# 616871)
- DIAPH1 (diaphanous related formin 1): green, (monoallelic; DIAPH1-related sensorineural hearing loss-thrombocytopenia syndrome, MONDO:0044635)
- DKC1 (dyskerin pseudouridine synthase 1): green, (unknown; Hoyeraal-Hreidarsson Syndrome; Dyskeratosis congenita, X-linked 305000)
- DNAJC21 (DnaJ heat shock protein family (Hsp40) member C21): green, (unknown; Bone marrow failure syndrome 3, MIM# 617052)
- EFL1 (elongation factor like GTPase 1): green, (unknown; Shwachman-Diamond syndrome 2, MIM# 617941)
- ELANE (elastase, neutrophil expressed): green, (monoallelic; Neutropenia, severe congenital 1, autosomal dominant, MIM# 202700) PMID:19036076
- ERCC4 (ERCC excision repair 4, endonuclease catalytic subunit): green, (unknown; Fanconi anemia, complementation group Q, MIM# 615272)
- ERCC6L2 (ERCC excision repair 6 like 2): green, (unknown; Bone marrow failure syndrome 2, MIM# 615715)
- ETV6 (ETS variant transcription factor 6): green, (unknown; Thrombocytopenia 5, MIM# 616216)
- FANCA (FA complementation group A): green, (unknown; MONDO:0009215; Fanconi anaemia, complementation group A, MIM# 227650)
- FANCB (FA complementation group B): green, (unknown; Fanconi anaemia, complementation group B, MIM# 300514)
- FANCC (FA complementation group C): green, (unknown; MONDO:0009213; Fanconi anemia, complementation group C, MIM# 227645)
- FANCD2 (FA complementation group D2): green, (unknown; Fanconi anaemia, complementation group D2, MIM# 227646; MONDO:0009214)
- FANCE (FA complementation group E): green, (unknown; Fanconi anaemia, complementation group E, MIM# 600901; MONDO:0010953)
- FANCF (FA complementation group F): green, (unknown; Fanconi anaemia, complementation group F 603467; MONDO:0011325)
- FANCG (FA complementation group G): green, (unknown; MONDO:0013565; Fanconi anaemia, complementation group G, MIM# 614082)
- FANCI (FA complementation group I): green, (unknown; Fanconi anemia, complementation group I, MIM# 609053; MONDO:0012186)
- FANCL (FA complementation group L): green, (unknown; Fanconi anemia, complementation group L, MIM# 614083; MONDO:0013566)
- FANCM (FA complementation group M): amber, (biallelic; FA-like syndromes, chemotherapy toxicity) PMID:8837162 PMID:28837157
- FLI1 (Fli-1 proto-oncogene, ETS transcription factor): green, (unknown; Paris-Trousseau thrombocytopenia and Jacobson syndrome)
- G6PC3 (glucose-6-phosphatase catalytic subunit 3): green, (unknown; Dursun syndrome, MIM# 612541; MONDO:0012930)
- GATA1 (GATA binding protein 1): green, (unknown; Thrombocytopaenia, X-linked, with or without dyserythropoietic anaemia, MIM# 300367)
- GATA2 (GATA binding protein 2): green, (unknown; GATA2 deficiency with susceptibility to MDS/AML MONDO:0042982; Immunodeficiency 21, MIM# 614172)
- GFI1 (growth factor independent 1 transcriptional repressor): green, (unknown; Neutropenia, severe congenital 2, autosomal dominant, MIM# 613107)
- GFI1B (growth factor independent 1B transcriptional repressor): green, (unknown; Bleeding disorder, platelet-type, 17)
- GLRX5 (glutaredoxin 5): green, (unknown; Anaemia, sideroblastic, 3, pyridoxine-refractory, MIM# 616860)
- GP1BA (glycoprotein Ib platelet subunit alpha): green, (unknown; Bernard-Soulier syndrome (BSS))
- GP1BB (glycoprotein Ib platelet subunit beta): green, (both monoallelic and biallelic; ulier syndrome, type B, MIM# 231200; Macrothrombocytopaenia) PMID:8703016 PMID:9116284
- GP9 (glycoprotein IX platelet): green, (unknown; Bernard-Soulier syndrome (BSS))
- HAX1 (HCLS1 associated protein X-1): green, (unknown; Kostmann syndrome MONDO:0012548; Neutropaenia, severe congenital 3, autosomal recessive, MIM# 610738)
- HOXA11 (homeobox A11): green, (unknown; Radioulnar synostosis with amegakaryocytic thrombocytopenia 1, MIM# 605432)
- ITGA2B (integrin subunit alpha 2b): green, (unknown; Glanzmann thrombasthenia, Platelet-type bleeding disorder 16)
- ITGB3 (integrin subunit beta 3): green, (unknown; Glanzmann thrombasthenia, Platelet-type bleeding disorder 16)
- JAGN1 (jagunal vesicle mediated transporter 1): green, (unknown; Neutropenia, severe congenital, 6, autosomal recessive, MIM# 616022)
- KLF1 (KLF transcription factor 1): green, (both monoallelic and biallelic; Dyserythropoietic anaemia, congenital, type IV, MIM# 613673; MONDO:0013355) PMID:21055716 PMID:33339573
- LIG4 (DNA ligase 4): green, (biallelic; LIG4 syndrome, MIM# 606593; DNA ligase IV deficiency, MONDO:0011686) PMID:11779494 PMID:16088910
- LYST (lysosomal trafficking regulator): green, (unknown; Chediak-Higashi syndrome (CHS))
- MECOM (MDS1 and EVI1 complex locus): green, (unknown; Radioulnar synostosis with amegakaryocytic thrombocytopenia 2, MIM#616738; Bone marrow failure without radioulnar synostosis (RUS))
- MPL (MPL proto-oncogene, thrombopoietin receptor): green, (unknown; Thrombocythemia 2, MIM#601977, AD, SMu; Thrombocytopenia, congenital amegakaryocytic, MIM#604498, AR)
- MYH9 (myosin heavy chain 9): green, (unknown; Macrothrombocytopenia and granulocyte inclusions with or without nephritis or sensorineural hearing loss, MIM# 155100)
- MYSM1 (Myb like, SWIRM and MPN domains 1): green, (unknown; Bone marrow failure syndrome 4, MIM#618116)
- NBEAL2 (neurobeachin like 2): green, (unknown; Gray platelet syndrome, MIM# 139090)
- NHP2 (NHP2 ribonucleoprotein): green, (unknown; Dyskeratosis congenita, autosomal recessive 2, MIM# 613987)
- PALB2 (partner and localizer of BRCA2): green, (unknown; Fanconi anaemia, complementation group N, MIM# 610832)
- PARN (poly(A)-specific ribonuclease): green, (unknown; Pulmonary fibrosis and/or bone marrow failure, telomere-related, 4, MIM# 616371; Dyskeratosis congenita, autosomal recessive 6, MIM# 616353)
- PUS1 (pseudouridine synthase 1): green, (biallelic; Myopathy, lactic acidosis, and sideroblastic anemia 1, MIM# 600462) PMID:25227147 PMID:17056637
- RAD51C (RAD51 paralog C): green, (unknown; Fanconi anemia, complementation group O, MIM# 613390)
- RBM8A (RNA binding motif protein 8A): green, (unknown; Thrombocytopenia-absent radius syndrome, MIM# 274000)
- RPA1 (replication protein A1): green, (monoallelic; Pulmonary fibrosis and/or bone marrow failure, telomere-related, 6, MIM# 619767; Bone marrow failure) PMID:34767620
- RPL11 (ribosomal protein L11): green, (unknown; Diamond-Blackfan anemia 7, MIM# 612562; MONDO:0012938)
- RPL15 (ribosomal protein L15): green, (unknown; Diamond-Blackfan anemia 12, MIM# 615550)
- RPL26 (ribosomal protein L26): amber, (monoallelic; Diamond-Blackfan anemia 11, MIM# 614900) PMID:22431104
- RPL27 (ribosomal protein L27): amber, (monoallelic; Diamond-Blackfan anemia 16, MIM# 617408) PMID:25424902
- RPL31 (ribosomal protein L31): green, (unknown; Diamond Blackfan anaemia)
- RPL35A (ribosomal protein L35a): green, (unknown; MONDO:0012925; Diamond-Blackfan anemia 5, MIM# 612528)
- RPL5 (ribosomal protein L5): green, (unknown; MONDO:0012937; Diamond-Blackfan anaemia 6, MIM# 612561)
- RPL9 (ribosomal protein L9): green, (unknown; Diamond Blackfan anaemia)
- RPS10 (ribosomal protein S10): green, (unknown; Diamond-Blackfan anaemia 9, MIM# 613308)
- RPS17 (ribosomal protein S17): green, (unknown; Diamond-Blackfan anaemia 4, MIM# 612527; MONDO:0012924)
- RPS19 (ribosomal protein S19): green, (unknown; Diamond-Blackfan anemia 1, MIM# 105650; MONDO:0007110)
- RPS20 (ribosomal protein S20): green, (unknown; Diamond Blackfan anaemia)
- RPS24 (ribosomal protein S24): green, (unknown; MONDO:0012529; Diamond-blackfan anemia 3, MIM# 610629)
- RPS26 (ribosomal protein S26): green, (unknown; MONDO:0013217; Diamond-Blackfan anemia 10, MIM# 613309)
- RPS27 (ribosomal protein S27): green, (unknown; Diamond-Blackfan anemia 17, MIM# 617409)
- RPS29 (ribosomal protein S29): green, (unknown; Diamond-Blackfan anemia 13, MIM# 615909)
- RPS7 (ribosomal protein S7): green, (unknown; Diamond-Blackfan anemia 8, MIM# 612563; MONDO:0012939)
- RTEL1 (regulator of telomere elongation helicase 1): green, (unknown; Pulmonary fibrosis and/or bone marrow failure, telomere-related, 3, MIM# 616373; Dyskeratosis congenita, MIM# 615190)
- RUNX1 (RUNX family transcription factor 1): green, (unknown; Platelet disorder, familial, with associated myeloid malignancy, MIM# 601399)
- SAMD9 (sterile alpha motif domain containing 9): green, (unknown; MIRAGE syndrome, MIM#617053)
- SAMD9L (sterile alpha motif domain containing 9 like): green, (unknown; Ataxia-pancytopenia syndrome, MIM# 159550)
- SBDS (SBDS ribosome maturation factor): green, (unknown; Shwachman-Diamond syndrome, MIM# 260400)
- SEC23B (SEC23 homolog B, COPII component): green, (unknown; Dyserythropoietic anemia, congenital, type II , MIM#224100)
- SLC19A2 (solute carrier family 19 member 2): green, (unknown; Thiamine-responsive megaloblastic anemia syndrome, MIM# 249270)
- SLC25A38 (solute carrier family 25 member 38): green, (unknown; Anemia, sideroblastic, 2, pyridoxine-refractory, MIM# 205950)
- SLX4 (SLX4 structure-specific endonuclease subunit): green, (unknown; Fanconi anemia, complementation group P, MIM# 613951)
- SRP54 (signal recognition particle 54): green, (unknown; Syndromic neutropenia with Shwachman-Diamond-like features)
- TERC (telomerase RNA component): green, (monoallelic; Dyskeratosis congenita, autosomal dominant 1, MIM# 127550; Pulmonary fibrosis and/or bone marrow failure syndrome, telomere-related, 2, MIM# 614743)
- TERT (telomerase reverse transcriptase): green, (both monoallelic and biallelic; Dyskeratosis congenita, MIM# 613989; Pulmonary fibrosis and/or bone marrow failure, telomere-related, 1, MIM# 614742) PMID:16247010 PMID:15814878
- THPO (thrombopoietin): green, (unknown; Thrombocytopenia progressing to trilineage bone marrow failure)
- TINF2 (TERF1 interacting nuclear factor 2): green, (unknown; Revesz syndrome, MIM# 268130; Dyskeratosis congenita, autosomal dominant 3, MIM# 613990)
- UBE2T (ubiquitin conjugating enzyme E2 T): green, (unknown; Fanconi anemia, complementation group T, MIM# 616435)
- VPS45 (vacuolar protein sorting 45 homolog): green, (unknown; Neutropenia, severe congenital, 5, autosomal recessive, MIM#615285)
- WAS (WASP actin nucleation promoting factor): green, (unknown; Thrombocytopenia, X-linked, MIM# 313900; Wiskott-Aldrich syndrome, MIM# 301000)
- WIPF1 (WAS/WASL interacting protein family member 1): green, (unknown; Wiskott-Aldrich syndrome 2, MIM# 614493)
- WRAP53 (WD repeat containing antisense to TP53): green, (unknown; Dyskeratosis congenita, autosomal recessive 3, MIM# 613988)
- XRCC2 (X-ray repair cross complementing 2): green, (unknown; Fanconi anemia, complementation group U, MIM# 617247)
